renal fibrosis
Danio rerio, Alliance of Genome Resources disease annotations

A kidney disease that is characterized by progressive detrimental connective tissue deposition of the kidney parenchyma leading to deterioration of renal function.

Identifier: DOID:0050855
Synonyms: kidney fibrosis
Parent terms: is a kidney disease; is a Fibrosis
Child terms with annotated genes: glomerulosclerosis (72)
Evidence codes: IEA electronic annotation

Associated genes (54):
- ace (angiotensin I converting enzyme (peptidyl-dipeptidase A) 1): marker via orthology, IEA based on ACE (Hsa)
- adam17a (ADAM metallopeptidase domain 17a): marker via orthology, IEA based on ADAM17 (Hsa)
- adam17b (ADAM metallopeptidase domain 17b): marker via orthology, IEA based on ADAM17 (Hsa)
- apcs (amyloid P component, serum): implicated via orthology, IEA based on CRP (Hsa)
- ccl35.1 (chemokine (C-C motif) ligand 35, duplicate 1): marker via orthology, IEA based on Ccl3 (Rno)
- ccl35.2 (chemokine (C-C motif) ligand 35, duplicate 2): marker via orthology, IEA based on Ccl3 (Rno)
- clu (clusterin): implicated via orthology, IEA based on Clu (Rno)
- crp3 (C-reactive protein 3): implicated via orthology, IEA based on CRP (Hsa)
- crp4 (C-reactive protein 4): implicated via orthology, IEA based on CRP (Hsa)
- crp5 (c-reactive protein, pentraxin-related 5): implicated via orthology, IEA based on CRP (Hsa)
- crp6 (C-reactive protein 6): implicated via orthology, IEA based on CRP (Hsa)
- crp7 (C-reactive protein 7): implicated via orthology, IEA based on CRP (Hsa)
- cybb (cytochrome b-245 beta chain): marker via orthology, IEA based on CYBB (Hsa), Cybb (Rno)
- cygb1 (cytoglobin 1): implicated via orthology, IEA based on Cygb (Rno)
- cygb2 (cytoglobin 2): implicated via orthology, IEA based on Cygb (Rno)
- cyp2ad2 (cytochrome P450, family 2, subfamily AD, polypeptide 2): implicated via orthology, IEA based on CYP2J2 (Hsa)
- cyp2ad3 (cytochrome P450, family 2, subfamily AD, polypeptide 3): implicated via orthology, IEA based on CYP2J2 (Hsa)
- cyp2ad6 (cytochrome P450, family 2, subfamily AD, polypeptide 6): implicated via orthology, IEA based on CYP2J2 (Hsa)
- cyp2ae1 (cytochrome P450, family 2, subfamily AE, polypeptide 1): implicated via orthology, IEA based on CYP2J2 (Hsa)
- cyp2j20 (cytochrome P450, family 2, subfamily J, polypeptide 20): implicated via orthology, IEA based on CYP2J2 (Hsa)
- cyp2n13 (cytochrome P450, family 2, subfamily N, polypeptide 13): implicated via orthology, IEA based on CYP2J2 (Hsa)
- cyp2p10 (cytochrome P450, family 2, subfamily P, polypeptide 10): implicated via orthology, IEA based on CYP2J2 (Hsa)
- cyp2p6 (cytochrome P450, family 2, subfamily P, polypeptide 6): implicated via orthology, IEA based on CYP2J2 (Hsa)
- cyp2p7 (cytochrome P450, family 2, subfamily P, polypeptide 7): implicated via orthology, IEA based on CYP2J2 (Hsa)
- cyp2p8 (cytochrome P450, family 2, subfamily P, polypeptide 8): implicated via orthology, IEA based on CYP2J2 (Hsa)
- cyp2p9 (cytochrome P450, family 2, subfamily P, polypeptide 9): implicated via orthology, IEA based on CYP2J2 (Hsa)
- cyp2v1 (cytochrome P450, family 2, subfamily V, polypeptide 1): implicated via orthology, IEA based on CYP2J2 (Hsa)
- ece1 (endothelin converting enzyme 1): marker via orthology, IEA based on Ece1 (Rno)
- ednraa (endothelin receptor type Aa): marker via orthology, IEA based on Ednra (Rno)
- ednrab (endothelin receptor type Ab): marker via orthology, IEA based on Ednra (Rno)
- egfra (epidermal growth factor receptor a (erythroblastic leukemia viral (v-erb-b) oncogene homolog, avian)): implicated via orthology, IEA based on Egfr (Dme)
- eng (endoglin): implicated via orthology, IEA based on Eng (Rno)
- epoa (erythropoietin a): implicated via orthology, IEA based on EPO (Hsa)
- epob (erythropoietin b): implicated via orthology, IEA based on EPO (Hsa)
- erbb2 (erb-b2 receptor tyrosine kinase 2): implicated via orthology, IEA based on Egfr (Dme)
- erbb3a (erb-b2 receptor tyrosine kinase 3a): implicated via orthology, IEA based on Egfr (Dme)
- erbb3b (erb-b2 receptor tyrosine kinase 3b): implicated via orthology, IEA based on Egfr (Dme)
- erbb4a (erb-b2 receptor tyrosine kinase 4a): implicated via orthology, IEA based on Egfr (Dme)
- erbb4b (erb-b2 receptor tyrosine kinase 4b): implicated via orthology, IEA based on Egfr (Dme)
- gclm (glutamate-cysteine ligase, modifier subunit): marker via orthology, IEA based on Gclm (Rno)
- gfer (growth factor, augmenter of liver regeneration (ERV1 homolog, S. cerevisiae)): implicated via orthology, IEA based on GFER (Hsa)
- gpr52 (G protein-coupled receptor 52): implicated via orthology, IEA based on DopEcR (Dme)
- ifng1 (interferon gamma 1): implicated via orthology, IEA based on Ifng (Rno)
- lepr (leptin receptor): implicated via orthology, IEA based on Lepr (Rno)
- mapk1 (mitogen-activated protein kinase 1): implicated via orthology, IEA based on Mapk1 (Rno) | marker via orthology, IEA based on Mapk1 (Rno)
- mmp9 (matrix metallopeptidase 9): marker via orthology, IEA based on Mmp9 (Rno)
- ncf2 (neutrophil cytosolic factor 2): implicated via orthology, IEA based on Ncf2 (Rno)
- ppargc1a (peroxisome proliferator-activated receptor gamma, coactivator 1 alpha): marker via orthology, IEA based on Ppargc1a (Rno)
- serpine1 (serpin peptidase inhibitor, clade E (nexin, plasminogen activator inhibitor type 1), member 1): implicated via orthology, IEA based on Serpine1 (Rno)
- si:ch73-383l1.1 (si:ch73-383l1.1): implicated via orthology, IEA based on Egfr (Dme)
- stat6 (signal transducer and activator of transcription 6, interleukin-4 induced): implicated via orthology, IEA based on Stat6 (Rno)
- tgfb1a (transforming growth factor, beta 1a): implicated via orthology, IEA based on Tgfb1 (Rno) | marker via orthology, IEA based on Tgfb1 (Rno)
- tgfbi (transforming growth factor, beta-induced): marker via orthology, IEA based on Tgfbi (Rno)
- tlr4ba (toll-like receptor 4b, duplicate a): implicated via orthology, IEA based on Tlr4 (Rno)

Further genes annotated to more specific terms (68):
crb2b plekha7a tnfaip2a apol1 apoea ppp3cb rgs2 actn3a apold1a inf2 hbegfa rap1gapb rnls pla2g7 cmasb anln anxa5a actn1 actr3 tnfaip2b ly6m5 rap1gapa mmp2 trim8b actn2b
pax2b anxa5b cmasa ppp3ca agt plekha7b lipca myo1ea anln2 shha actn4 plce1 angpt2a nr3c1 srgap1a actn3b shc1 pparg hspb1 lpla myo1eb apoeb spp1 nphs2 agtr2
crb2a vwf myo9ab shhb trpc6b il1b hbegfb apold1b cd2ap agtr1b tmem63c vldlr trim8a pias1b trpc6a srgap1b myo9aa pax2a
